Average weekly red wine intake 1568
Homo sapiens, Enrichr library UK Biobank GWAS v1

Set type: genes mapped to variants associated with a trait
Resource: https://www.ukbiobank.ac.uk/tag/gwas/

Genes (19):
ADH1B, AGBL1, BARHL2, CADM2, CAMKMT, CTNND1, CXXC4, DMRTA1, DPP10, FOXP1, FTO, NRBF2, POU3F2, PRCD, RIOK3, SCAMP5, SCN2A, SLC29A2, TAS2R38
